Organism: Homo sapiens
Source: Harmonizome dataset GeneRIF Biological Term Annotations
Set type: biological term
Association: gene-biological term associations from literature-supported statements describing functions of genes
Measurement: association by literature curation

Genes (315):
ABCA1, ABCC9, ACTN4, AGER, AHNAK, AKAP12, AKT1, AKT2, AMOT, AMOTL1, ANXA2, APP, ATF2, ATP7B, ATR, BAAT, BAIAP2, BAX, BCL2, BIRC5, BORA, C3, C4A, C4B, CACNA1D,
CALM1, CALR, CAMKK2, CASR, CCL2, CCN2, CCND1, CD209, CD24, CDCA8, CDH1, CDH2, CDH5, CDT1, CEACAM5, CEACAM6, CFH, CFTR, CGA, CGN, CGNL1, CHMP3, CIITA, CKAP2, CLCN2,
CLDN1, CLDN11, CLDN12, CLDN14, CLDN2, CLDN3, CLDN4, CLDN5, CLDN6, CLDN7, CLDN8, CLMP, CLTC, CNR1, CPS1, CR2, CRB3, CSK, CTAG1B, CTNNB1, CXADR, CXCL8, CXCR3, CYP3A4, CYP46A1,
CYP7A1, DDIT3, DEFB1, DKK1, DLC1, DLG1, DNMT1, DSG2, DTNA, ECT2, EFNB2, EGF, EGFR, ELK1, EP300, EPAS1, EPHA2, ERBB2, ERG, ERN1, ESR1, ESRRG, EZR, F10, F11R,
F2RL1, FGA, FGF7, FHOD1, FLG, FLNA, FOXM1, FOXO4, FTO, FXYD3, GAB1, GHRL, GKN1, GNA11, GNAQ, GPR39, GRB2, GSN, GSTA4, GTF2H2, GUCA1A, HBEGF, HGF, HIF1A, HLA-DRB1,
HLA-G, HMGA2, HMOX1, HNF4A, HRAS, HSPA1A, ICAM1, IFITM1, IFNG, IGF1, IGF2R, IL18, IL1B, IL24, IL4, INCENP, INSL4, ITCH, JAG1, JAK1, JAM3, KCNH2, KCNJ11, KCNJ8, KLF4,
KRT20, LHB, LSR, LYPD3, MAGI1, MAGI3, MAPK1, MAPK3, MAPK9, MAPKAPK2, MAPT, MARVELD2, MARVELD3, MIR122, MIR21, MIR302A, MMP2, MMP7, MMP9, MPDZ, MPG, MTA2, MTDH, MTOR, MX1,
MYC, MYLK, MYLK3, MYO9B, NAPA, NCSTN, NEDD4L, NFE2L2, NHERF1, NOS2, NOTCH1, NOTCH2, NPM1, NXPH1, OCLN, P2RY12, PALS1, PARD3, PARD3B, PARD6A, PATJ, PCMT1, PHF13, PICK1, PITX2,
PKD2, PLA2G4A, PLAT, PLCG1, PLEKHA7, PLG, PLK1, POU2F1, PPARA, PPARD, PPARG, PPARGC1A, PPIB, PPP1CA, PPP2CA, PRKAA1, PRKAB1, PRKACA, PRKCA, PRKCB, PRKCD, PRKCE, PRKCH, PRKCZ, PRKD3,
PRL, PRNP, PTEN, PTGER4, PTGES, PTK2, PTPRJ, RAB13, RAC1, RAD51, RAD51C, RALA, RALB, RAN, RAP1A, RAPGEF3, RCC1, RCHY1, RELA, RHOB, RHOU, RIGI, RIMS2, RNASE3, RND3,
ROCK1, ROMO1, RPGR, RPL11, RUNX1, RUNX3, RYR2, S100A10, SCN2A, SCRIB, SEC61B, SELP, SHH, SIAH2, SLC6A1, SNAI1, SORBS2, SOS1, SPDYA, SPINT1, SPIRE1, SRC, SST, SSTR3, ST14,
STAMBP, STAT1, STIM1, STIM2, SYMPK, SYNPO, SYT2, TACSTD2, TFF3, TGFB2, TGFB3, TGFBI, TGM3, TJP1, TJP2, TJP3, TLR2, TMPRSS2, TMPRSS6, TNF, TNFAIP3, TOP2A, TP53, TP53BP2, TP63,
TRAF4, TRPV4, UBN1, UPF1, UPF2, USP22, VASP, VCP, VCPIP1, VHL, VTCN1, XBP1, YAP1, YBX3, ZYX

Set: tight
